# TG(22:0/18:3(9Z,12Z,15Z)/20:4(8Z,11Z,14Z,17Z))

Organism: Homo sapiens
Source: Harmonizome dataset HMDB Metabolites of Enzymes
Set type: metabolite
Association: protein-metabolite associations by manual literature curation
Measurement: association by literature curation

Genes (34):
CD36, CES1, CPT1B, LIPA, APOE, APOC3, MGLL, CETP, LIPE, MOGAT1, MTTP, LIPF, PNPLA3, LIPG, CEL, APOA5, DGAT2, SLC27A1, CPT2, APOB, DGAT1, MOGAT3, APOA1, PNLIPRP2, LIPC,
PNLIPRP1, PNPLA4, MOGAT2, APOA4, PNLIP, P4HB, PLB1, LPL, CPT1A

Link: http://www.hmdb.ca/metabolites/HMDB46851
